GO term: replicative senescence
Species: Canis lupus familiaris
Database: Gene Ontology annotations
Description: The process by which normal somatic cells reach an irreversible stage of cell cycle arrest following multiple rounds of replication; this end stage is associated with marked changes in gene expression and function. This is a natural barrier to unlimited proliferation of somatic cells, and is believed to be contolled by telomere shortening.
Identifier: GO:0090399
Parent terms: is a cell cycle process
Aspect: biological process
Evidence codes: IEA electronic annotation

Genes annotated directly: involved in, IEA (7):
- ATM (ATM serine/threonine kinase)
- ATR (ATR serine/threonine kinase)
- PLA2R1 (phospholipase A2 receptor 1)
- ROMO1 (reactive oxygen species modulator 1)
- SERPINE1 (serpin family E member 1)
- TERT (telomerase reverse transcriptase)
- WNT16 (Wnt family member 16)
